Gene list: Regulation of Response to Endoplasmic Reticulum Stress (GO:1905897)
Species: Homo sapiens
Database: Enrichr library GO Biological Process 2026
Set type: genes annotated to a Gene Ontology biological process
Resource: http://www.geneontology.org/

Genes (18):
EIF2AK3, WFS1, USP19, HERPUD1, CLU, MANF, LPCAT3, SHISA5, NR1H2, AQP11, SIGMAR1, APP, FCGR2B, PIGBOS1, MBTPS2, ALOX5, NR1H3, NUPR1
